Gene list: Renal dysplasia
Species: Homo sapiens
Database: Enrichr library DisGeNET
Set type: genes associated with a disease
Resource: https://www.disgenet.org

Genes (49):
- ARX (aristaless related homeobox)
- BCL2 (BCL2 apoptosis regulator)
- BMP4 (bone morphogenetic protein 4)
- CEP55 (centrosomal protein 55)
- CITED1 (Cbp/p300 interacting transactivator with ED-rich tail 1)
- COQ7 (coenzyme Q7, hydroxylase)
- CPLANE1 (ciliogenesis and planar polarity effector complex subunit 1)
- DACH1 (dachshund family transcription factor 1)
- EBF3 (EBF transcription factor 3)
- ESR1 (estrogen receptor 1)
- EYA1 (EYA transcriptional coactivator and phosphatase 1)
- FKRP (fukutin related protein)
- FKTN (fukutin)
- GATA3 (GATA binding protein 3)
- GLI3 (GLI family zinc finger 3)
- HOXD13 (homeobox D13)
- HSP90AA1 (heat shock protein 90 alpha family class A member 1)
- IFT140 (intraflagellar transport 140)
- IHH (Indian hedgehog signaling molecule)
- ITGA6 (integrin subunit alpha 6)
- ITGA8 (integrin subunit alpha 8)
- ITGB4 (integrin subunit beta 4)
- JAG1 (jagged canonical Notch ligand 1)
- KDM6A (lysine demethylase 6A)
- LARGE1 (LARGE xylosyl- and glucuronyltransferase 1)
- LMX1B (LIM homeobox transcription factor 1 beta)
- MBTPS2 (membrane bound transcription factor peptidase, site 2)
- NOTCH2 (notch receptor 2)
- NPHP3 (nephrocystin 3)
- PAX2 (paired box 2)
- PLEC (plectin)
- POMT1 (protein O-mannosyltransferase 1)
- POMT2 (protein O-mannosyltransferase 2)
- QRSL1 (glutaminyl-tRNA amidotransferase subunit QRSL1)
- RAPGEF5 (Rap guanine nucleotide exchange factor 5)
- RET (ret proto-oncogene)
- RMND1 (required for meiotic nuclear division 1 homolog)
- SDCCAG8 (SHH signaling and ciliogenesis regulator SDCCAG8)
- SIX1 (SIX homeobox 1)
- SIX2 (SIX homeobox 2)
- SIX5 (SIX homeobox 5)
- SLC2A4 (solute carrier family 2 member 4)
- SRGAP1 (SLIT-ROBO Rho GTPase activating protein 1)
- TBC1D1 (TBC1 domain family member 1)
- TBX1 (T-box transcription factor 1)
- TBX18 (T-box transcription factor 18)
- TP63 (tumor protein p63)
- USP9X (ubiquitin specific peptidase 9 X-linked)
- ZNF148 (zinc finger protein 148)
